Organism: Macaca mulatta
Source: Gene Ontology annotations
Aspect: biological process
Evidence codes: IBA biological aspect of ancestor; IEA electronic annotation

Genes annotated directly (3):
- BRINP1 (BMP/retinoic acid inducible neural specific 1): involved in, IEA; IBA
- BRINP2 (BMP/retinoic acid inducible neural specific 2): involved in, IBA; IEA
- BRINP3 (BMP/retinoic acid inducible neural specific 3): involved in, IEA; IBA

Genes annotated directly: involved in, IEA (9):
- A0A1D5QGH4
- ANGEL2 (angel homolog 2)
- FOXC1 (forkhead box C1)
- GAS1 (growth arrest specific 1)
- HECA
- NHERF1 (NHERF family PDZ scaffold protein 1)
- PTPN3 (protein tyrosine phosphatase non-receptor type 3)
- TNF (tumor necrosis factor)
- TRIM35 (tripartite motif containing 35)

Further genes annotated to more specific terms (135):
- CDK2AP2 (cyclin dependent kinase 2 associated protein 2)
- TAOK2 (TAO kinase 2)
- UIMC1 (ubiquitin interaction motif containing 1)
- ZNF207 (zinc finger protein 207)
- BABAM1 (BRISC and BRCA1 A complex member 1)
- PRKDC (protein kinase, DNA-activated, catalytic subunit)
- MIIP (migration and invasion inhibitory protein)
- GPNMB (glycoprotein nmb)
- FOXN3 (forkhead box N3)
- APC (APC regulator of WNT signaling pathway)
- BMP4 (bone morphogenetic protein 4)
- CTNNB1 (catenin beta 1)
- NBN (nibrin)
- BRCA1 (BRCA1 DNA repair associated)
- ATF2 (activating transcription factor 2)
- HASPIN (histone H3 associated protein kinase)
- CHMP4C (charged multivesicular body protein 4C)
- RBL1 (RB transcriptional corepressor like 1)
- ZWINT (ZW10 interacting kinetochore protein)
- TP53 (tumor protein p53)
- BUB1B (BUB1 mitotic checkpoint serine/threonine kinase B)
- MEIOC (meiosis specific with coiled-coil domain)
- WEE1 (WEE1 G2 checkpoint kinase)
- MAD2L1 (mitotic arrest deficient 2 like 1)
- RAD21 (RAD21 cohesin complex component)
- RPA2 (replication protein A2)
- SPDL1 (spindle apparatus coiled-coil protein 1)
- CDC14B
- TEX14 (testis expressed 14, intercellular bridge forming factor)
- ACVR1 (activin A receptor type 1)
- TRIP13 (thyroid hormone receptor interactor 13)
- TFDP3 (transcription factor Dp family member 3)
- RAD9A (RAD9 checkpoint clamp component A)
- CRLF3 (cytokine receptor like factor 3)
- ZW10 (zw10 kinetochore protein)
- ATR (ATR serine/threonine kinase)
- TOM1L2 (target of myb1 like 2 membrane trafficking protein)
- DCUN1D3 (defective in cullin neddylation 1 domain containing 3)
- AVEN (apoptosis and caspase activation inhibitor)
- SOX7 (SRY-box transcription factor 7)
- USP44 (ubiquitin specific peptidase 44)
- DACT1 (dishevelled binding antagonist of beta catenin 1)
- TOM1L1 (target of myb1 like 1 membrane trafficking protein)
- RBM46 (RNA binding motif protein 46)
- CDK1 (cyclin dependent kinase 1)
- BRD7 (bromodomain containing 7)
- ZNF655 (zinc finger protein 655)
- ABRAXAS1 (abraxas 1, BRCA1 A complex subunit)
- CHEK2 (checkpoint kinase 2)
- CDKN1B (cyclin dependent kinase inhibitor 1B)
- LOC709988
- CDKN1A (cyclin dependent kinase inhibitor 1A)
- TTK (TTK protein kinase)
- CDK5RAP3 (CDK5 regulatory subunit associated protein 3)
- TIMELESS (timeless circadian regulator)
- EME2 (essential meiotic structure-specific endonuclease subunit 2)
- KANK2 (KN motif and ankyrin repeat domains 2)
- YTHDC2 (YTH N6-methyladenosine RNA binding protein C2)
- RINT1 (RAD50 interactor 1)
- FBXO31 (F-box protein 31)
- PLK1 (polo like kinase 1)
- TICRR (TOPBP1 interacting checkpoint and replication regulator)
- FZD3 (frizzled class receptor 3)
- ZNF830 (zinc finger protein 830)
- NABP2 (nucleic acid binding protein 2)
- TSNAX (translin associated factor X)
- TAOK3 (TAO kinase 3)
- BLM (BLM RecQ like helicase)
- RAD9B (RAD9 checkpoint clamp component B)
- ETAA1 (ETAA1 activator of ATR kinase)
- EME1 (essential meiotic structure-specific endonuclease 1)
- RFWD3 (ring finger and WD repeat domain 3)
- MUS81 (MUS81 structure-specific endonuclease subunit)
- NOP53 (NOP53 ribosome biogenesis factor)
- STK35 (serine/threonine kinase 35)
- RPP21 (ribonuclease P subunit p21)
- CDC73
- NABP1 (nucleic acid binding protein 1)
- PLK3 (polo like kinase 3)
- FZR1
- MRNIP (MRN complex interacting protein)
- ZFP36L2 (ZFP36 ring finger protein like 2)
- RAD17 (RAD17 checkpoint clamp loader component)
- KLF4 (KLF transcription factor 4)
- A0A1D5QZV0
- HEXIM2 (HEXIM P-TEFb complex subunit 2)
- INTS3 (integrator complex subunit 3)
- CLSPN (claspin)
- ZWILCH (zwilch kinetochore protein)
- ATM (ATM serine/threonine kinase)
- RBL2 (RB transcriptional corepressor like 2)
- TPR (translocated promoter region, nuclear basket protein)
- DONSON (DNA replication fork stabilization factor DONSON)
- ZFP36L1 (ZFP36 ring finger protein like 1)
- SETMAR (SET domain and mariner transposase fusion gene)
- CHFR (checkpoint with forkhead and ring finger domains)
- MRE11 (MRE11 homolog, double strand break repair nuclease)
- LOC716070
- GMNN (geminin DNA replication inhibitor)
- PKMYT1 (protein kinase, membrane associated tyrosine/threonine 1)
- KNTC1 (kinetochore associated 1)
- NME6 (NME/NM23 nucleoside diphosphate kinase 6)
- TIPIN (TIMELESS interacting protein)
- WAC (WW domain containing adaptor with coiled-coil)
- ZFYVE19 (zinc finger FYVE-type containing 19)
- CDKN2D (cyclin dependent kinase inhibitor 2D)
- CCND1 (cyclin D1)
- CDKN1C (cyclin dependent kinase inhibitor 1C)
- BABAM2 (BRISC and BRCA1 A complex member 2)
- MBTPS1 (membrane bound transcription factor peptidase, site 1)
- DLG1 (discs large MAGUK scaffold protein 1)
- IK (IK cytokine)
- DTL (denticleless E3 ubiquitin protein ligase homolog)
- BRCC3 (BRCA1/BRCA2-containing complex subunit 3)
- PDIK1L (PDLIM1 interacting kinase 1 like)
- TAOK1 (TAO kinase 1)
- FBXO5 (F-box protein 5)
- MAD1L1 (mitotic arrest deficient 1 like 1)
- GTPBP4 (GTP binding protein 4)
- FHL1 (four and a half LIM domains 1)
- INIP (INTS3 and NABP interacting protein)
- GPR132 (G protein-coupled receptor 132)
- E2F7 (E2F transcription factor 7)
- INHBA (inhibin subunit beta A)
- BUB3 (BUB3 mitotic checkpoint protein)
- RGCC
- BUB1 (BUB1 mitotic checkpoint serine/threonine kinase)
- BRSK1 (BR serine/threonine kinase 1)
- BMP7 (bone morphogenetic protein 7)
- RB1 (RB transcriptional corepressor 1)
- TOPBP1 (DNA topoisomerase II binding protein 1)
- RPS27L (ribosomal protein S27 like)
- IER3 (immediate early response 3)
- NAE1 (NEDD8 activating enzyme E1 subunit 1)
- SDE2 (SDE2 telomere maintenance homolog)

GO term: negative regulation of mitotic cell cycle
Any process that stops, prevents or reduces the rate or extent of progression through the mitotic cell cycle.
Identifier: GO:0045930
Synonyms: down regulation of progression through mitotic cell cycle; down-regulation of progression through mitotic cell cycle; downregulation of progression through mitotic cell cycle; negative regulation of mitotic cell cycle progression; negative regulation of progression through mitotic cell cycle
Parent terms: is a regulation of mitotic cell cycle; is a negative regulation of cell cycle
Regulates: negatively regulates mitotic cell cycle
Child terms with annotated genes: mitotic cell cycle checkpoint signaling (84); negative regulation of mitotic nuclear division (28); negative regulation of mitotic cell cycle, embryonic (2); cell cycle switching, mitotic to meiotic cell cycle (3); negative regulation of mitotic cell cycle phase transition (112); negative regulation of mitotic cell cycle DNA replication (1)
